# PMC9020517-41467 2021 26189 MOESM4 ESM.xlsx-5 HEK All Identified proteins-Unnamed 3 EPHA3

Organism: Homo sapiens
Source: Enrichr library Rummagene kinases
Set type: gene sets mined from supplementary tables of open-access papers
Resource: https://rummagene.com/

Genes (1117):
A2M, AAMP, AASDHPPT, ABHD10, ABRACL, ABRAXAS1, ABRAXAS2, ACACA, ACAT2, ACIN1, ACLY, ACOT7, ACP1, ACTB, ACTBL2, ACTG1, ACTN1, ACTN4, ACTR10, ACTR1A, ACTR1B, ACTR3, ADRM1, AHCY, AHSG,
AIMP1, AIP, AK2, ALB, ALDH18A1, ALDH1A1, ALDH3A1, ALDOA, ALDOC, ALYREF, AMBRA1, AMOT, ANK3, ANKRD13A, ANKRD39, ANP32B, ANP32E, ANXA1, ANXA5, AP3B1, AP3M1, API5, APOA1, APOA4, APPBP2,
APRT, ARCN1, ARF4, ARF6, ARFGAP2, ARHGDIA, ARHGEF1, ARIH1, ARL1, ARMC8, ASNS, ATIC, ATP5F1A, ATP5F1B, ATP5F1C, ATP5PO, ATP6V1A, ATRIP, ATXN2L, ATXN3, BABAM1, BABAM2, BAG2, BANF1, BAX,
BCAS2, BCKDHA, BCKDHB, BCKDK, BEND5, BIRC2, BIRC6, BIRC8, BOLA2, BOLA2B, BPIFA1, BPIFB1, BPIFB2, BPIFB4, BPTF, BRAP, BRCC3, BRK1, BTF3, BUB3, BZW2, C1QBP, C3, CA2, CACYBP,
CAD, CALCOCO2, CALML5, CALR, CAND1, CANX, CAP1, CAPN1, CAPZA1, CAPZA2, CAPZB, CARM1, CCAR1, CCAR2, CCDC124, CCDC6, CCT2, CCT3, CCT4, CCT5, CCT6A, CCT6B, CCT7, CCT8, CDC26,
CDC27, CDC34, CDC37, CDC42EP1, CDC73, CEP170, CEP85, CFB, CFL1, CGNL1, CHERP, CHMP4B, CHMP4BP1, CHST8, CKAP5, CKB, CLIC1, CLINT1, CLN5, CLNS1A, CLTA, CLTC, CLU, CNN3, CNPY2,
COPA, COPB1, COPB2, COPE, COPG1, COPS2, COPS3, COPS4, COPS5, COPS6, COPS7A, COPS7B, COPS8, COPZ1, COQ8A, CORO1C, CP, CPSF1, CPSF6, CRBN, CRKL, CRTC3, CS, CSDE1, CSE1L,
CSNK2A2, CSTB, CSTF1, CTNND1, CTPS1, CTSB, CTSG, CTTN, CUL1, CUL2, CUL3, CUL4A, CUL4B, CUL5, DARS1, DAZAP1, DBI, DBN1, DBT, DCAF1, DCAF11, DCAF7, DCAF8, DCTN1, DCTN2,
DCTN4, DCUN1D1, DDA1, DDB1, DDI2, DDX1, DDX17, DDX39A, DDX46, DDX5, DDX6, DFFA, DHX15, DHX9, DIABLO, DIP2B, DIS3, DLAT, DLD, DLST, DMBT1, DNAJA1, DNAJA2, DNAJA3, DNAJB1,
DNAJB11, DNAJC3, DNAJC7, DNHD1, DNM1L, DNM2, DNMBP, DPYSL2, DRG1, DSC1, DSG1, DSP, DUT, DYNC1H1, DYNC1LI1, DYNLRB1, EDC4, EEF1B2, EEF1D, EEF1G, EEF2, EFTUD2, EIF2S2, EIF3A, EIF3B,
EIF3D, EIF3E, EIF3F, EIF3G, EIF3H, EIF3I, EIF3K, EIF3L, EIF3M, EIF4A1, EIF4E2, EIF4G1, EIF4G2, EIF4H, EIF6, ELANE, ELAVL1, ELOB, ELOC, ELP5, ELP6, ENAH, ENO1, ENO2, ENSA,
ENY2, EPRS1, EPS15, EPS15L1, ERH, ESD, ETF1, ETFA, ETFB, EXOSC4, EXOSC7, EZR, FABP5, FABP5P3, FAF1, FAM184B, FARSB, FASN, FAU, FBLL1, FBXL15, FBXL8, FBXO21, FBXO22, FBXO3,
FBXO7, FCGBP, FECH, FEM1B, FEN1, FGA, FGB, FGG, FKBP1A, FKBP1C, FKBP4, FLG2, FLNA, FLNB, FLYWCH2, FSCN1, FUBP1, G3BP1, GAK, GAN, GANAB, GAPDH, GART, GCN1, GDI2,
GET3, GET4, GID4, GID8, GIGYF2, GLO1, GLOD4, GLRX3, GLUL, GMPS, GNPTAB, GOT2, GPI, GPS1, GRB2, GRN, GRPEL1, GSTP1, GTF2I, H1-7, HADHA, HADHB, HAGH, HAT1, HBB,
HBD, HCFC1, HDAC1, HDAC2, HDAC6, HDLBP, HECTD1, HERC1, HERC3, HERC4, HGS, HINT1, HIP1, HLTF, HMGB2, HNRNPA0, HNRNPA2B1, HNRNPA3, HNRNPAB, HNRNPD, HNRNPDL, HNRNPF, HNRNPH1, HNRNPK, HNRNPL,
HNRNPM, HNRNPR, HNRNPU, HNRNPUL1, HPCAL1, HPRT1, HSD17B10, HSP90AA1, HSP90AA4P, HSP90AB1, HSP90AB3P, HSP90B1, HSP90B2P, HSPA14, HSPA4, HSPA4L, HSPA5, HSPA8, HSPA9, HSPB1, HSPBP1, HSPD1, HSPE1, HSPH1, HTATSF1,
HUWE1, IARS1, IDE, IGFL2, IGFL3, IGFL4, ILF2, ILF3, IMPDH2, IPO5, IPO7, IPO8, IQGAP1, IRAK1, IRF2BP1, IRF2BP2, IRS4, ISOC1, ITCH, JUP, KARS1, KATNAL2, KBTBD7, KCMF1, KCNA1,
KCTD3, KDM1A, KDM5B, KGD4, KHDRBS1, KHSRP, KIF11, KIF5B, KLHDC10, KLHDC2, KLHDC3, KLHL12, KLHL22, KLHL25, KPNA2, KPNA3, KPNB1, KPRP, KRT1, KRT10, KRT13, KRT14, KRT16, KRT17, KRT19,
KRT2, KRT4, KRT5, KRT73, KRT77, KRT78, KRT8, KRT82, KRT9, LAMTOR5, LANCL1, LCN2, LDHA, LDHB, LGALS3BP, LGALS7, LGALS7B, LIMA1, LIMS1, LMNB1, LONP1, LRPPRC, LRRC40, LRRC59, LSM12,
LSM2, LSM3, LSM4, LSM8, LTA4H, LTF, LUC7L, LUC7L2, LUC7L3, LYZ, MAD2L1, MAEA, MAGED1, MAGED2, MAP4, MAP7D3, MAPRE1, MAT2A, MATR3, MCCC1, MCCC2, MCM2, MCM3, MCM4, MCM5,
MCM6, MCM7, MCMBP, MCRIP1, MDH1, MDH2, MIF, MINDY1, MKLN1, MNS1, MORN4, MPO, MPP2, MRPL12, MRPL37, MRPS22, MRPS23, MRPS35, MSH2, MTA2, MTAP, MTHFD1, MTHFD2, MTPN, MTREX,
MUC1, MUC2, MUC5AC, MUC5B, MYCBP, MYCBP2, MYH10, MYH14, MYH9, MYL6, MYO6, MYOCD, N4BP2L2, NACA, NAE1, NANS, NAP1L1, NAP1L4, NAPA, NASP, NCAPD2, NCAPG, NCAPH, NCS1, NDUFA8,
NELFA, NELFB, NHP2, NIPBL, NIPSNAP1, NOB1, NONO, NOSIP, NPEPPS, NPLOC4, NPM1, NPM3, NSFL1C, NSUN2, NUB1, NUCLEOLIN, NUDC, NUDT21, NUDT5, NUFIP2, NUP133, NUP155, NUP62, NUP85, NUP93,
OAT, OBSL1, OGDH, OGDHL, OGT, ORM1, ORM2, OTUB1, OTUB2, OTUD5, OTUD7B, P4HB, PA2G4, PABPC4, PABPN1, PAFAH1B2, PAICS, PARK7, PARP1, PBDC1, PC, PCBP1, PCBP2, PCCA, PCCB,
PCMT1, PCNA, PCNP, PDAP1, PDCD10, PDCD4, PDCD5, PDCD6, PDCD6IP, PDE12, PDHA1, PDHB, PDIA3, PDIA4, PDIA6, PDLIM1, PDZD11, PEBP1, PEF1, PFAS, PFDN2, PFDN4, PFDN6, PFN1, PGAM1,
PGAM4, PGD, PGK1, PHF5A, PHGDH, PIEZO2, PIF1, PIGR, PIP, PIP4K2A, PITPNB, PJA2, PKD1L3, PKM, PLAA, PLEC, PLEKHA5, PLG, PLIN3, PLRG1, PLS3, PMPCA, PNN, PNP, PNPLA2,
POLDIP3, POLQ, POLR1C, POLR2B, POLR2C, POLR2E, PPA1, PPIA, PPIB, PPID, PPM1G, PPP1CC, PPP1R7, PPP1R8, PPP2R1A, PPP3R1, PPP4C, PPP6C, PPP6R3, PQBP1, PRDX1, PRDX2, PRDX3, PRDX5, PRDX6,
PRKCSH, PRKDC, PRMT1, PRMT5, PRPF19, PRPF39, PRPF4, PRPF40A, PRPF8, PRPS1, PRPS2, PRSS1, PRSS2, PRSS3, PRSS3P2, PSAT1, PSMA1, PSMA2, PSMA3, PSMA4, PSMA5, PSMA6, PSMA7, PSMB1, PSMB10,
PSMB2, PSMB3, PSMB4, PSMB5, PSMB6, PSMB7, PSMC1, PSMC2, PSMC3, PSMC4, PSMC5, PSMC6, PSMD1, PSMD10, PSMD11, PSMD12, PSMD13, PSMD14, PSMD2, PSMD3, PSMD4, PSMD6, PSMD7, PSMD8, PSMD9,
PSME3, PSME3IP1, PSME4, PSMF1, PSPC1, PTBP1, PTGES3, PTH2R, PTPRF, PUF60, PUM1, PWP1, QKI, RACK1, RAD18, RAD23A, RAD23B, RAD54B, RAE1, RAN, RANBP1, RANBP10, RANBP9, RANGAP1, RARRES1,
RARS1, RAVER1, RBBP4, RBBP5, RBBP7, RBCK1, RBM12, RBM14, RBM14-RBM4, RBM22, RBM25, RBM3, RBM38, RBM39, RBM42, RCC1, RCC2, RCHY1, RCN2, RELA, RFC4, RIOK3, RLIM, RMND5A, RNASEH2C,
RNF114, RNF115, RNF123, RNF126, RNF19A, RNF20, RNF220, RNF25, RNF31, RNF32, RNF40, RNPS1, RO60, RPA1, RPA2, RPA3, RPAP3, RPL10A, RPL11, RPL12, RPL13, RPL13A, RPL14, RPL15, RPL18,
RPL18A, RPL19, RPL21, RPL22, RPL23, RPL23A, RPL24, RPL27, RPL27A, RPL28, RPL3, RPL30, RPL31, RPL32, RPL36, RPL38, RPL4, RPL5, RPL6, RPL7, RPL7A, RPL8, RPL9, RPLP1, RPLP2,
RPRD1A, RPRD1B, RPRD2, RPS11, RPS12, RPS13, RPS14, RPS15A, RPS16, RPS17, RPS18, RPS19, RPS2, RPS20, RPS21, RPS23, RPS24, RPS25, RPS27A, RPS28, RPS3, RPS3A, RPS4X, RPS5, RPS6,
RPS7, RPS8, RPS9, RPSA, RPSA2, RRM2, RTCB, RTRAF, RUVBL1, RUVBL2, S100A11, S100A8, S100A9, SAA1, SAA2, SAR1A, SARNP, SBDS, SCAMP3, SCGB2A1, SCGB2A2, SDCBP, SDF2L1, SEC13, SEH1L,
SEL1L2, SENP8, SERBP1, SERPINA1, SERPINA10, SERPINA3, SERPINH1, SF1, SF3A1, SF3A2, SF3A3, SF3B1, SF3B2, SF3B3, SF3B5, SF3B6, SFPQ, SGTA, SH3GL1, SH3GLB1, SH3GLB2, SHARPIN, SHMT2, SKIC8, SKP1,
SLC22A12, SLC7A6OS, SLIRP, SLPI, SMC1A, SMC2, SMC3, SMC4, SMR3B, SMU1, SNAP23, SNAP29, SNCA, SNRNP200, SNRNP70, SNRPA1, SNRPC, SNRPD1, SNRPD2, SNRPD3, SNRPE, SNU13, SNW1, SNX2, SNX3,
SOD1, SPART, SPC24, SPINDOC, SPRTN, SPTAN1, SPTBN1, SQSTM1, SRI, SRM, SRP14, SRP19, SRP54, SRP68, SRP72, SRP9, SRRM1, SRRM2, SRRT, SRSF1, SRSF11, SRSF3, SRSF6, SRSF7, SSB,
STAM, STIP1, STMN1, STRAP, STUB1, SUGT1, SUPT5H, SYAP1, SYNCRIP, TAB1, TAGLN2, TALDO1, TARDBP, TARS1, TBC1D15, TBCA, TBK1, TCAF1, TCEA1, TCERG1, TCOF1, TCP1, TECTA, TF, TFG,
THBS1, THOC3, TIMM13, TIMM44, TIMM8A, TIMM8B, TIMP1, TKT, TLN1, TMC3, TMEM263, TMPO, TMSB10, TNPO1, TOLLIP, TOM1, TOM1L2, TOMM34, TP53, TPD52L2, TPI1, TPP1, TPR, TPT1, TPT1P8,
TRAF2, TRAFD1, TRAP1, TRIM28, TRIM68, TRIP12, TRIP13, TRIP6, TRMT112, TSPAN1, TSR1, TUBA1C, TUBAL3, TUBB, TUFM, TWF2, TXN, TXNDC17, U2AF2, U2SURP, UBA1, UBA3, UBA52, UBA6, UBAC1,
UBAP2L, UBE2A, UBE2B, UBE2C, UBE2D2, UBE2E1, UBE2G1, UBE2H, UBE2K, UBE2L3, UBE2L5, UBE2M, UBE2O, UBE2Q1, UBE2R2, UBE2S, UBE2T, UBE2Z, UBE3A, UBE3C, UBL4A, UBQLN1, UBQLN2, UBQLN4, UBR1,
UBR2, UBR3, UBR4, UBR5, UBXN1, UBXN7, UCHL1, UCHL3, UCHL5, UCK2, UFC1, UFD1, UIMC1, URGCP, USP11, USP13, USP14, USP15, USP16, USP24, USP28, USP3, USP4, USP5, USP7,
USP9X, VARS1, VAT1, VBP1, VCL, VCP, VIM, VTA1, VTN, WAC, WARS1, WBP11, WDR26, WDR41, WDR5, WDR6, WDR77, WDR82, WDTC1, WRNIP1, XIAP, XPO1, XRCC5, XRCC6, XRN2,
YARS1, YPEL5, YTHDF2, YWHAE, YWHAQ, YWHAZ, ZC3H15, ZC4H2, ZER1, ZFTRAF1, ZG16B, ZGRF1, ZNF503, ZNF880, ZNRD2, ZUP1, ZYG11B

Study: PMC9020517
